Set: abcc2
Organism: Homo sapiens
Source: Harmonizome dataset GeneRIF Biological Term Annotations
Set type: biological term
Association: gene-biological term associations from literature-supported statements describing functions of genes
Measurement: association by literature curation
ATP-binding cassette, sub-family C (CFTR/MRP), member 2. The protein encoded by this gene is a member of the superfamily of ATP-binding cassette (ABC) transporters. ABC proteins transport various molecules across extra- and intra-cellular membranes. ABC genes are divided into seven distinct subfamilies (ABC1, MDR/TAP, MRP, ALD, OABP, GCN20, White). This protein is a member of the MRP subfamily which is involved in multi-drug resistance. This protein is expressed in the canalicular (apical) part of the hepatocyte and functions in biliary transport. Substrates include anticancer drugs such as vinblastine; therefore, this protein appears to contribute to drug resistance in mammalian cells. Several different mutations in this gene have been observed in patients with Dubin-Johnson syndrome (DJS), an autosomal recessive disorder characterized by conjugated hyperbilirubinemia. [provided by RefSeq, Jul 2008] (NCBI Entrez Gene Database, 1244)

Genes (24):
ABCB1, ABCB11, ABCB4, ABCC1, ABCC2, ABCC3, ABCC5, ABCG2, CYP2C8, CYP3A5, EZR, IMPDH1, IMPDH2, MIR379, NFE2L2, NR1I2, ORM1, RDX, SLCO1B1, SLCO1B3, TEK, UGT1A1, UGT1A9, UGT2B7
